Organism: Dictyostelium discoideum
Source: Gene Ontology annotations
Aspect: cellular component
Evidence codes: IBA biological aspect of ancestor

Genes annotated directly (3):
- DDB_G0279489 (hypothetical protein): is active in, IBA
- spiA (spore coat protein): is active in, IBA
- DDB_G0293284 (hypothetical protein): is active in, IBA

GO term: trans-Golgi network membrane
The lipid bilayer surrounding any of the compartments that make up the trans-Golgi network.
Identifier: GO:0032588
Synonyms: trans Golgi network membrane
Parent terms: is a organelle membrane; part of trans-Golgi network
